Organism: Mus musculus
Source: Alliance of Genome Resources curated wild-type expression (part 1 of 11)
Aspect: anatomical structure
Further genes annotated only to more specific terms: 830

Genes expressed here (4880):
- Ifit1: (TS22, RNA in situ) PMID:14681479
- Tlx3: (TS28, RNA in situ) PMID:16602821; (TS27, RNA in situ) PMID:15618518; 3 more
- Ywhag: (TS23, RNA in situ) PMID:16602821; (TS28, RNA in situ) PMID:16602821; 2 more
- Myl6: (TS28, RT-PCR)
- Racgap1: (TS20, RNA in situ) PMID:11287179
- Ilf3: (TS27, RNA in situ) PMID:16033648; (TS21, RNA in situ) PMID:11804788
- Hkdc1: (TS22, RNA in situ) PMID:14681479
- F2rl2: (TS19, RNA in situ) PMID:16602821; (TS28, RNA in situ) PMID:16602821; 1 more
- Aggf1: (TS27, RNA in situ) PMID:16033648
- Ypel1 (yippee like 1): (TS28, knock-in reporter) PMID:24194600
- Nfe2l2: (TS22, RNA in situ) PMID:14681479
- Pttg1 (pituitary tumor-transforming gene 1): (TS23, RNA in situ) PMID:16602821; (TS19, RNA in situ) PMID:16602821; 1 more
- Adam8: (TS28, knock-in reporter) PMID:24194600
- Cyp39a1: (TS22, RNA in situ) PMID:14681479
- Plpp3: (TS22, RNA in situ) PMID:14681479; (TS20, immunohistochemistry) PMID:19123136
- Ctsl (cathepsin L): (TS23, RNA in situ) PMID:16602821; (TS28, RNA in situ) PMID:16602821; 1 more
- Cdkn1b (cyclin dependent kinase inhibitor 1B): (TS28, RNA in situ) PMID:16602821; (TS19, RNA in situ) PMID:16602821; 1 more
- Ak4: (TS19, RNA in situ) PMID:16602821; (TS22, RNA in situ) PMID:14681479; 2 more
- Arhgef10: (TS28, knock-in reporter) PMID:24194600
- Sorcs2: (TS19, RNA in situ) PMID:11165493
- Akap8l: (TS19, RNA in situ) PMID:16602821; (TS28, RNA in situ) PMID:16602821; 1 more
- Ophn1: (TS23, RNA in situ) PMID:16602821; (TS19, RNA in situ) PMID:16602821; 1 more
- Slc27a4: (TS22, RNA in situ) PMID:14681479
- Sh3gl2: (TS17, RNA in situ) PMID:10816441
- Trim25: (TS19, RNA in situ) PMID:7592654; (TS22, RNA in situ) PMID:14681479
- Rgcc (regulator of cell cycle): (TS28, knock-in reporter) PMID:24194600
- Casp6: (TS19, RNA in situ) PMID:16602821; (TS28, RNA in situ) PMID:16602821; 1 more
- Med28: (TS28, knock-in reporter) PMID:24194600
- Fem1b: (TS28, RNA in situ) PMID:16602821; (TS19, RNA in situ) PMID:16602821; 1 more
- Camk1d: (TS28, RNA in situ) PMID:17056143
- Timp3: (TS28, knock-in reporter) PMID:24194600
- Esd: (TS22, RNA in situ) PMID:14681479
- Tec: (TS23, RNA in situ) PMID:16602821; (TS28, RNA in situ) PMID:16602821; 1 more
- Wnt5a: (TS19, RNA in situ) PMID:21483795; (TS19, RNA in situ) PMID:17280871; 8 more
- Ablim3 (actin binding LIM protein family, member 3): (TS23, RNA in situ) PMID:21267068
- Synm: (TS28, knock-in reporter) PMID:24194600
- Ptch1: (TS28, RNA in situ) PMID:16602821; (TS20, RNA in situ) PMID:22696295; 11 more
- Elf4: (TS22, RNA in situ) PMID:14681479
- Atg4b: (TS19, RNA in situ) PMID:16602821; (TS23, RNA in situ) PMID:16602821; 1 more
- Spire2: (TS23, RNA in situ) PMID:20723621; (TS21, RNA in situ) PMID:20723621; 3 more
- Cpxm1: (TS22, RNA in situ) PMID:14681479
- Cbarp (calcium channel, voltage-dependent, beta subunit associated regulatory protein): (TS23, RNA in situ) PMID:21267068
- Serpinh1: (TS23, RNA in situ) PMID:16602821; (TS19, RNA in situ) PMID:16602821; 1 more
- Pomt2: (TS22, RNA in situ) PMID:14681479
- Uchl4: (TS23, RNA in situ) PMID:21267068
- Pcdh9: (TS22, RNA in situ) PMID:14681479; (TS28, knock-in reporter) PMID:24194600; 1 more
- Cfap68: (TS28, knock-in reporter) PMID:24194600
- Eif4ebp1: (TS23, RNA in situ) PMID:16602821; (TS28, RNA in situ) PMID:16602821; 1 more
- Recql4: (TS22, RNA in situ) PMID:14681479; (TS28, knock-in reporter) PMID:24194600
- Tmem33: (TS23, RNA in situ) PMID:16602821; (TS28, RNA in situ) PMID:16602821; 1 more
- Gba1: (TS22, RNA in situ) PMID:14681479
- Prodh: (TS28, RT-PCR) PMID:14614146; (TS23, RNA in situ) PMID:16602821; 3 more
- Cdc42ep4: (TS23, RNA in situ) PMID:16602821; (TS28, RNA in situ) PMID:16602821; 1 more
- Agap1: (TS19, RNA in situ) PMID:16602821; (TS20, RNA in situ) PMID:12640130; 2 more
- Gtf3c2: (TS22, RNA in situ) PMID:14681479
- Rgp1: (TS28, knock-in reporter) PMID:24194600
- Krit1: (TS19, RNA in situ) PMID:16602821; (TS28, RNA in situ) PMID:16602821; 2 more
- Zfp536: (TS17, RNA in situ) PMID:19398580; (TS19, RNA in situ) PMID:19398580; 2 more
- Acsbg1: (TS28, RNA in situ) PMID:16602821; (TS22, RNA in situ) PMID:14681479; 2 more
- Mir219a-2 (microRNA 219a-2): (TS17, RNA in situ) PMID:26212661
- Negr1: (TS22, RNA in situ) PMID:14681479; (TS28, knock-in reporter) PMID:24194600
- Chrac1: (TS28, knock-in reporter) PMID:24194600
- Nars1: (TS22, RNA in situ) PMID:14681479
- Glb1: (TS22, RNA in situ) PMID:14681479
- Grp (gastrin releasing peptide): (TS22, RNA in situ) PMID:14681479
- Fdps: (TS22, RNA in situ) PMID:14681479
- Arid1a: (TS22, RNA in situ) PMID:14681479; (TS21, RNA in situ) PMID:15618518; 2 more
- Or2y7: (TS19, RNA in situ) PMID:16602821; (TS28, RNA in situ) PMID:16602821; 1 more
- Hand1: (TS22, RNA in situ) PMID:14681479
- Cited1: (TS26, RNA in situ) PMID:17047318; (TS24, RNA in situ) PMID:17047318
- Nefm: (TS28, immunohistochemistry) PMID:7544698; (TS17, immunohistochemistry) PMID:7544698; 12 more
- Igf2 (insulin-like growth factor 2): (TS22, RNA in situ) PMID:14681479; (TS28, RT-PCR)
- Manba: (TS22, RNA in situ) PMID:14681479
- Mpc1: (TS19, RNA in situ) PMID:16602821; (TS28, RNA in situ) PMID:16602821; 1 more
- Cxcl15: (TS28, RNA in situ) PMID:16602821; (TS20, immunohistochemistry) PMID:10714680; 2 more
- Fbxo11: (TS28, immunohistochemistry) PMID:17035249
- Adora1: (TS28, RT-PCR); (TS28, knock-in reporter) PMID:24194600
- Evx1: (TS21, RNA in situ) PMID:15618518; (TS23, RNA in situ) PMID:16602821; 3 more
- Bid: (TS28, RT-PCR)
- Amd2: (TS22, RNA in situ) PMID:14681479
- Wdr46 (WD repeat domain 46): (TS23, RNA in situ) PMID:16602821; (TS28, RNA in situ) PMID:16602821; 1 more
- Dnajb6: (TS23, RNA in situ) PMID:10021343; (TS23, knock-in reporter) PMID:10021343
- Bcl6: (TS28, RT-PCR); (TS23, RNA in situ) PMID:16602821; 2 more
- Slc6a9: (TS28, RT-PCR); (TS28, RNA in situ) PMID:16602821; 2 more
- Sema6d: (TS28, RNA in situ) PMID:16602821; (TS23, RNA in situ) PMID:16602821; 1 more
- Nt5e: (TS28, RT-PCR)
- Elovl2: (TS22, RNA in situ) PMID:14681479
- Prodh2: (TS22, RNA in situ) PMID:14681479
- Unc13b: (TS23, RNA in situ) PMID:16602821; (TS28, knock-in reporter) PMID:24194600; 2 more
- Ilrun: (TS28, knock-in reporter) PMID:24194600
- Mepce (methylphosphate capping enzyme): (TS28, knock-in reporter) PMID:24194600
- Ccl26: (TS28, knock-in reporter) PMID:24194600
- Mapk8ip2: (TS22, RNA in situ) PMID:14681479
- Rnf2: (TS26, RNA in situ) PMID:16786585; (TS21, RNA in situ) PMID:15618518; 1 more
- Basp1: (TS17, RNA in situ) PMID:20059953; (TS19, RNA in situ) PMID:20059953
- Asl: (TS22, RNA in situ) PMID:14681479
- Erbb4: (TS23, RNA in situ) PMID:32561725; (TS23, RNA in situ) PMID:9342050; 3 more
- Ebf1 (early B cell factor 1): (TS17, RNA in situ) PMID:20059953; (TS22, RNA in situ) PMID:14681479; 7 more
- Folh1: (TS28, knock-in reporter) PMID:24194600
- Spire1: (TS22, RNA in situ) PMID:15053972
- Ntrk1: (TS23, RNA in situ) PMID:16602821; (TS17, RNA in situ) PMID:18848646; 2 more
- Cyb5d1: (TS28, knock-in reporter) PMID:24194600
- Myo1h: (TS28, knock-in reporter) PMID:24194600
- Sptlc2: (TS22, RNA in situ) PMID:14681479
- Mtor: (TS19, RNA in situ) PMID:16602821; (TS23, RNA in situ) PMID:16602821; 1 more
- Cxcr4: (TS28, RNA in situ) PMID:16602821; (TS23, RNA in situ) PMID:16602821; 3 more
- Bbox1: (TS28, knock-in reporter) PMID:24194600
- Med1: (TS28, RNA in situ) PMID:16602821; (TS19, RNA in situ) PMID:16602821; 3 more
- Thrsp: (TS22, RNA in situ) PMID:14681479; (TS23, RNA in situ) PMID:16602821; 2 more
- Senp2: (TS23, RNA in situ) PMID:16602821; (TS28, RNA in situ) PMID:16602821; 1 more
- Oprm1: (TS23, RNA in situ) PMID:9502813; (TS20, RNA in situ) PMID:9502813; 1 more
- Pgam1: (TS22, RNA in situ) PMID:14681479; (TS22, RNA in situ) PMID:17626619
- Snrpa1: (TS27, RNA in situ) PMID:16033648
- Ppp6r2: (TS19, RNA in situ) PMID:16602821; (TS23, RNA in situ) PMID:21267068; 3 more
- Sem1: (TS22, RNA in situ) PMID:14681479; (TS28, RT-PCR)
- Syt17: (TS28, knock-in reporter) PMID:24194600
- Cox7a2: (TS22, RNA in situ) PMID:14681479
- Sqstm1: (TS28, RT-PCR); (TS21, RNA in situ) PMID:15618518
- Ezh2: (TS20, RNA in situ) PMID:8861097; (TS22, RNA in situ) PMID:8861097; 4 more
- Grin2c: (TS28, RNA in situ) PMID:16602821; (TS23, RNA in situ) PMID:16602821; 1 more
- Trpv1: (TS28, RNA in situ) PMID:16602821; (TS19, RNA in situ) PMID:16602821; 1 more
- S1pr2: (TS21, RNA in situ) PMID:12401212; (TS17, RNA in situ) PMID:18924241; 3 more
- Pabir2: (TS23, RNA in situ) PMID:16602821; (TS19, RNA in situ) PMID:16602821; 1 more
- Slc18a3 (solute carrier family 18 (vesicular monoamine), member 3): (TS23, RNA in situ) PMID:21267068
- Grcc10: (TS28, knock-in reporter) PMID:24194600
- Cavin3: (TS28, knock-in reporter) PMID:24194600
- Dag1: (TS28, RT-PCR); (TS19, immunohistochemistry) PMID:17676646
- Mir130a: (TS17, RNA in situ) PMID:20558326
- Tox4: (TS28, knock-in reporter) PMID:24194600
- Nnt: (TS22, RNA in situ) PMID:14681479
- Fpgs: (TS28, RT-PCR)
- Zfpm1: (TS22, RNA in situ) PMID:14681479
- Tenm2: (TS20, RNA in situ) PMID:12915301; (TS22, RNA in situ) PMID:14681479; 1 more
- Barx1: (TS19, RNA in situ) PMID:9122247; (TS27, RNA in situ) PMID:15618518
- Akap9: (TS19, RNA in situ) PMID:16602821; (TS23, RNA in situ) PMID:16602821
- Nrg4: (TS27, RT-PCR) PMID:29317193
- Elf1: (TS22, RNA in situ) PMID:14681479
- Prkab1: (TS28, knock-in reporter) PMID:24194600
- Dgkd (diacylglycerol kinase, delta): (TS20, RNA in situ) PMID:17357084; (TS28, RT-PCR) PMID:17357084
- Pdxk (pyridoxal (pyridoxine, vitamin B6) kinase): (TS22, RNA in situ) PMID:12466854; (TS22, RNA in situ) PMID:14681479
- Magea8: (TS22, RT-PCR); (TS26, RT-PCR); 1 more
- Hnrnpr: (TS27, RNA in situ) PMID:16033648
- Ebf2 (early B cell factor 2): (TS17, RNA in situ) PMID:9211912; (TS20, RNA in situ) PMID:9211912; 9 more
- Cend1: (TS23, RNA in situ) PMID:21267068
- Rln3: (TS28, RNA in situ) PMID:33055197
- Impa1: (TS22, RNA in situ) PMID:14681479
- Hcn3: (TS23, RNA in situ) PMID:21267068
- Tle1: (TS22, RNA in situ) PMID:14681479; (TS20, RNA in situ) PMID:8645603
- Dusp12: (TS19, RNA in situ) PMID:16602821; (TS23, RNA in situ) PMID:16602821; 1 more
- Htr1d: (TS23, RNA in situ) PMID:16602821; (TS19, RNA in situ) PMID:16602821; 3 more
- Zfp41: (TS17, RNA in situ) PMID:15618518; (TS18, RNA in situ) PMID:15618518
- Snx15: (TS28, knock-in reporter) PMID:24194600
- Casp8: (TS19, RNA in situ) PMID:16602821; (TS28, RNA in situ) PMID:16602821; 1 more
- Kit: (TS17, RNA in situ) PMID:1713863; (TS22, RNA in situ) PMID:14681479; 1 more
- Polr2a: (TS22, RNA in situ) PMID:14681479
- Elf3: (TS28, RNA in situ) PMID:16602821; (TS23, RNA in situ) PMID:16602821; 1 more
- Tfap2d: (TS27, knock-in reporter) PMID:21858141; (TS19, RNA in situ) PMID:12711551; 15 more
- Jam3: (TS28, knock-in reporter) PMID:24194600
- Prdm15: (TS21, RNA in situ) PMID:15618518
- Pnrc1: (TS22, RNA in situ) PMID:14681479
- Gstm2: (TS19, RNA in situ) PMID:16602821; (TS28, RNA in situ) PMID:16602821; 2 more
- Mllt1: (TS26, RNA in situ) PMID:19000783; (TS24, RNA in situ) PMID:19000783
- Hk2: (TS22, RNA in situ) PMID:14681479; (TS22, RNA in situ) PMID:17626619
- Csrp1: (TS22, RNA in situ) PMID:14681479
- Supt7l: (TS27, RNA in situ) PMID:16033648
- Nampt: (TS28, knock-in reporter) PMID:24194600; (TS22, RNA in situ) PMID:14681479
- Syne3: (TS28, knock-in reporter) PMID:24194600
- Hnrnpf: (TS27, RNA in situ) PMID:16033648
- Hemgn: (TS28, knock-in reporter) PMID:24194600
- Hes5: (TS17, RNA in situ) PMID:15618518; (TS17, RNA in situ) PMID:21172336; 17 more
- Slco5a1 (solute carrier organic anion transporter family, member 5A1): (TS23, RNA in situ) PMID:21267068
- Syt13: (TS22, RNA in situ) PMID:14681479
- Gtpbp2: (TS23, RNA in situ) PMID:16602821; (TS19, RNA in situ) PMID:16602821; 1 more
- Rnaset2a: (TS22, RNA in situ) PMID:14681479
- Chrnb2 (cholinergic receptor nicotinic beta 2 subunit): (TS22, RNA in situ) PMID:14681479; (TS19, RNA in situ) PMID:16602821; 2 more
- Slc36a1: (TS23, RNA in situ) PMID:21267068
- Armcx2: (TS17, RNA in situ) PMID:15759267
- Etfbkmt: (TS28, knock-in reporter) PMID:24194600
- Golga4: (TS22, RNA in situ) PMID:14681479
- Lamc3: (TS19, RNA in situ) PMID:16602821; (TS23, RNA in situ) PMID:16602821; 1 more
- Scpep1: (TS19, RNA in situ) PMID:16602821; (TS23, RNA in situ) PMID:16602821; 1 more
- Ncoa4 (nuclear receptor coactivator 4): (TS19, RNA in situ) PMID:20059953
- Cyp26a1 (cytochrome P450, family 26, subfamily a, polypeptide 1): (TS22, RNA in situ) PMID:14681479
- Lgr4: (TS19, immunohistochemistry) PMID:30146491
- Akap8 (A kinase anchor protein 8): (TS19, RNA in situ) PMID:16602821; (TS22, RNA in situ) PMID:14681479; 2 more
- Tubb6: (TS23, RNA in situ) PMID:21267068
- Ccl2: (TS28, RNA in situ) PMID:16602821; (TS19, RNA in situ) PMID:16602821; 1 more
- Hoxb6: (TS27, RNA in situ) PMID:15618518
- Adap2: (TS19, RNA in situ) PMID:24711647; (TS17, RNA in situ) PMID:24711647
- Hdac8: (TS21, RNA in situ) PMID:20979029; (TS19, RNA in situ) PMID:20979029
- Sfpq: (TS22, western) PMID:23308148; (TS27, RNA in situ) PMID:16033648
- Pdha1: (TS19, immunohistochemistry) PMID:7510589; (TS22, RNA in situ) PMID:14681479
- Gnb1: (TS28, RT-PCR)
- Mtnr1b: (TS28, knock-in reporter) PMID:24194600
- Cbx2: (TS21, RNA in situ) PMID:16786585; (TS26, RNA in situ) PMID:16786585
- Ptms: (TS28, knock-in reporter) PMID:24194600
- Hes3: (TS22, RNA in situ) PMID:14681479; (TS17, RNA in situ) PMID:15618518; 2 more
- Emg1: (TS20, immunohistochemistry) PMID:25708872
- Slc2a1: (TS28, RT-PCR)
- Ctps2 (cytidine 5'-triphosphate synthase 2): (TS22, RNA in situ) PMID:14681479
- Syt2: (TS22, RNA in situ) PMID:14681479
- Tmem106b: (TS28, knock-in reporter) PMID:24194600
- Tmem129: (TS28, knock-in reporter) PMID:24194600
- Fgf3: (TS22, RNA in situ) PMID:14681479; (TS23, RT-PCR) PMID:21858141
- Acad9: (TS22, RNA in situ) PMID:14681479
- Atp6v1b2: (TS22, RNA in situ) PMID:14681479
- Ccr7 (C-C motif chemokine receptor 7): (TS28, RNA in situ) PMID:16602821; (TS23, RNA in situ) PMID:16602821; 1 more
- Hmg20b: (TS21, RNA in situ) PMID:15618518
- Amy1: (TS22, RNA in situ) PMID:14681479
- Dmrta2: (TS26, RNA in situ) PMID:41630050; (TS19, RNA in situ) PMID:21576465; 4 more
- Gpx3: (TS26, RNA in situ) PMID:21948268; (TS19, RNA in situ) PMID:21948268; 4 more
- Rxrb: (TS27, RNA in situ) PMID:15618518
- Trim5: (TS28, RNA in situ) PMID:16602821; (TS19, RNA in situ) PMID:16602821; 1 more
- Tm9sf4: (TS28, RNA in situ) PMID:16602821; (TS23, RNA in situ) PMID:16602821; 1 more
- Skil: (TS28, RNA in situ) PMID:16602821; (TS19, RNA in situ) PMID:16602821; 1 more
- Cast: (TS28, knock-in reporter) PMID:24194600
- Pclo: (TS23, RNA in situ) PMID:16602821; (TS19, RNA in situ) PMID:16602821; 1 more
- Slc14a1: (TS23, RNA in situ) PMID:21267068
- Ncam2: (TS22, RNA in situ) PMID:14681479; (TS22, RNA in situ) PMID:12466854
- Llgl1: (TS20, RNA in situ) PMID:8103190; (TS21, RNA in situ) PMID:15618518; 1 more
- Rdh13: (TS22, RNA in situ) PMID:14681479
- Ern2: (TS23, RNA in situ) PMID:16602821; (TS28, RNA in situ) PMID:16602821; 1 more
- Plppr2 (phospholipid phosphatase related 2): (TS23, RNA in situ) PMID:21267068
- Unc5a: (TS24, RNA in situ) PMID:23457482
- Adcyap1 (adenylate cyclase activating polypeptide 1): (TS19, RNA in situ) PMID:16602821; (TS17, RNA in situ) PMID:9689127; 3 more
- Fes: (TS23, RNA in situ) PMID:16602821; (TS28, RNA in situ) PMID:16602821; 1 more
- Akr1d1 (aldo-keto reductase family 1, member D1): (TS22, RNA in situ) PMID:14681479
- Phf21b: (TS21, RNA in situ) PMID:15618518; (TS17, RNA in situ) PMID:15618518; 2 more
- Abcd2: (TS22, RNA in situ) PMID:14681479
- Pabpc4: (TS27, RNA in situ) PMID:16033648
- Nsun2: (TS17, RNA in situ) PMID:23816522
- Tead3: (TS21, RNA in situ) PMID:15618518
- Trib3: (TS28, RNA in situ) PMID:16602821; (TS23, RNA in situ) PMID:16602821; 1 more
- Piwil2: (TS27, RNA in situ) PMID:16033648
- Cobl: (TS17, knock-in reporter) PMID:14512015
- Tcea1: (TS27, RNA in situ) PMID:15618518
- Bsn: (TS23, RNA in situ) PMID:16602821; (TS19, RNA in situ) PMID:16602821; 1 more
- Fkbp7 (FK506 binding protein 7): (TS23, RNA in situ) PMID:16602821; (TS19, RNA in situ) PMID:16602821; 1 more
- Sgms1: (TS22, RNA in situ) PMID:14681479
- Cacna1s: (TS28, RNA in situ) PMID:16602821; (TS28, knock-in reporter) PMID:24194600; 2 more
- Prpf18 (pre-mRNA processing factor 18): (TS27, RNA in situ) PMID:16033648; (TS28, knock-in reporter) PMID:24194600
- Smad5: (TS22, RNA in situ) PMID:14681479
- Srsf1: (TS23, RNA in situ) PMID:16602821; (TS19, RNA in situ) PMID:16602821; 1 more
- Plp1: (TS17, RNA in situ) PMID:10719888; (TS22, RNA in situ) PMID:14681479; 1 more
- Tal2 (T cell acute lymphocytic leukemia 2): (TS19, RNA in situ) PMID:37298722; (TS19, RNA in situ) PMID:9931488; 6 more
- Sall2: (TS27, RNA in situ) PMID:15618518; (TS28, RNA in situ) PMID:16602821; 4 more
- Hdac2: (TS21, immunohistochemistry) PMID:18651664; (TS27, RNA in situ) PMID:15618518; 6 more
- Mapk3: (TS28, RT-PCR); (TS22, RNA in situ) PMID:14681479
- Ccdc88a: (TS19, RNA in situ) PMID:15882442
- Kcnh3: (TS28, knock-in reporter) PMID:24194600
- Smpd1: (TS22, RNA in situ) PMID:14681479
- Mbd1: (TS23, RNA in situ) PMID:16602821; (TS19, RNA in situ) PMID:16602821; 1 more
- Bdkrb2: (TS19, RNA in situ) PMID:23132855; (TS20, RNA in situ) PMID:23132855
- Taf1: (TS19, RNA in situ) PMID:20059953; (TS21, RNA in situ) PMID:15618518
- Cyc1: (TS22, RNA in situ) PMID:14681479
- Crebzf: (TS22, RNA in situ) PMID:14681479; (TS19, RNA in situ) PMID:16602821; 2 more
- Adam11: (TS23, RNA in situ) PMID:16602821; (TS28, RNA in situ) PMID:12088751; 1 more
- Qars1 (glutaminyl-tRNA synthetase 1): (TS22, RNA in situ) PMID:14681479
- Tac2 (tachykinin 2): (TS28, RT-PCR); (TS28, RNA in situ) PMID:16602821
- Efna3: (TS23, RNA in situ) PMID:16602821; (TS19, RNA in situ) PMID:16602821; 2 more
- Acad11: (TS23, RNA in situ) PMID:16602821; (TS19, RNA in situ) PMID:16602821; 1 more
- Foxi1: (TS22, RNA in situ) PMID:14681479
- S100a10: (TS19, RNA in situ) PMID:16602821; (TS22, RNA in situ) PMID:14681479; 2 more
- Agbl1: (TS23, RNA in situ) PMID:16602821; (TS19, RNA in situ) PMID:16602821; 1 more
- Etfdh: (TS22, RNA in situ) PMID:14681479
- Tgm2: (TS28, western) PMID:15857675; (TS26, RT-PCR) PMID:15857675; 3 more
- Tgm3: (TS22, RNA in situ) PMID:14681479
- Angpt2: (TS19, RNA in situ) PMID:16602821; (TS23, RNA in situ) PMID:16602821; 1 more
- Rbm3: (TS27, RNA in situ) PMID:16033648
- Cox6b2: (TS22, RNA in situ) PMID:14681479
- Xkr6: (TS23, RNA in situ) PMID:21267068
- 1700010I14Rik: (TS28, knock-in reporter) PMID:24194600
- Alk: (TS22, RNA in situ) PMID:16458083; (TS20, immunohistochemistry) PMID:16458083; 8 more
- Arl10: (TS28, knock-in reporter) PMID:24194600
- Shisa4: (TS28, knock-in reporter) PMID:24194600
- Arid5b: (TS27, RNA in situ) PMID:15618518
- Stk40: (TS20, RNA in situ) PMID:15893606
- Dstn: (TS22, RNA in situ) PMID:23106268
- Rhbdl3: (TS28, RNA in situ) PMID:16602821; (TS23, RNA in situ) PMID:16602821; 1 more
- Satb1: (TS22, RNA in situ) PMID:14681479; (TS28, knock-in reporter) PMID:24194600
- Pax8: (TS23, RNA in situ) PMID:1283313; (TS19, RNA in situ) PMID:37298722
- Xpo1: (TS22, RNA in situ) PMID:14681479
- Cs: (TS22, RNA in situ) PMID:17626619; (TS22, RNA in situ) PMID:14681479
- Sod2: (TS20, RNA in situ) PMID:21710439; (TS19, RNA in situ) PMID:21710439; 2 more
- Cfap100: (TS20, RNA in situ) PMID:15953540; (TS22, RNA in situ) PMID:15953540
- Cldn5: (TS19, RNA in situ) PMID:16602821; (TS28, RT-PCR) PMID:14614146; 2 more
- Nop10: (TS28, knock-in reporter) PMID:24194600
- Lypd6b: (TS28, knock-in reporter) PMID:24194600
- Stag3: (TS28, knock-in reporter) PMID:24194600
- Bcr: (TS28, RT-PCR) PMID:14614146
- Mis18a: (TS22, RNA in situ) PMID:14681479
- Abcg1: (TS22, RNA in situ) PMID:14681479; (TS28, RT-PCR)
- Acadsb: (TS22, RNA in situ) PMID:14681479
- Ikzf4: (TS19, RNA in situ) PMID:16602821; (TS28, RNA in situ) PMID:16602821; 1 more
- Hnf4a: (TS22, RNA in situ) PMID:14681479
- Foxd4: (TS20, RNA in situ) PMID:8530406
- Nrg1: (TS20, RNA in situ) PMID:9342050; (TS23, RNA in situ) PMID:9342050; 1 more
- Itpr1: (TS17, RNA in situ) PMID:9986730
- Wif1: (TS24, RNA in situ) PMID:18586116; (TS20, RNA in situ) PMID:18586116; 2 more
- Ndufb11: (TS23, RNA in situ) PMID:16602821; (TS20, RNA in situ) PMID:16962385; 3 more
- Lin28b: (TS28, knock-in reporter) PMID:24194600
- Map4k2: (TS28, RT-PCR)
- St8sia1: (TS22, RNA in situ) PMID:14681479; (TS28, RT-PCR)
- Sox8: (TS21, RNA in situ) PMID:10684944; (TS28, RT-PCR)
- Robo1: (TS17, RNA in situ) PMID:10433822; (TS17, RNA in situ) PMID:17826360; 1 more
- Cbx8: (TS26, RNA in situ) PMID:16786585
- Hnrnpl: (TS27, RNA in situ) PMID:16033648
- Foxc2: (TS19, RNA in situ) PMID:16602821; (TS28, RNA in situ) PMID:16602821
- Ndufb3: (TS22, RNA in situ) PMID:14681479
- Gucy1b1: (TS22, RNA in situ) PMID:14681479
- Fabp5: (TS28, RNA in situ) PMID:16602821; (TS23, RNA in situ) PMID:16602821; 1 more
- Slc6a5: (TS23, RNA in situ) PMID:21267068; (TS28, knock-in reporter) PMID:24194600
- Isca1: (TS28, knock-in reporter) PMID:24194600
- Ppp2ca: (TS22, RNA in situ) PMID:14681479
- Ago4: (TS27, RNA in situ) PMID:16033648
- Itsn1: (TS22, RNA in situ) PMID:14681479; (TS22, RNA in situ) PMID:12466854
- Ptger2: (TS28, RT-PCR)
- Actrt3: (TS28, knock-in reporter) PMID:24194600
- Mbnl2: (TS23, RNA in situ) PMID:21267068
- Apc: (TS23, RNA in situ) PMID:16602821; (TS23, RNA in situ) PMID:21267068; 3 more
- Tnfsf13 (tumor necrosis factor (ligand) superfamily, member 13): (TS28, RT-PCR) PMID:28911883; (TS26, RT-PCR) PMID:28911883; 5 more
- Hnrnpll: (TS27, RNA in situ) PMID:16033648
- Galnt9: (TS22, RNA in situ) PMID:14681479
- Rnd3: (TS28, RNA in situ) PMID:16602821; (TS19, RNA in situ) PMID:16602821; 1 more
- Sh3tc2: (TS28, knock-in reporter) PMID:24194600
- Crip2: (TS17, RNA in situ) PMID:15618518; (TS21, RNA in situ) PMID:15618518
- Lancl2: (TS23, RNA in situ) PMID:21267068
- Atp9a: (TS28, RNA in situ) PMID:16602821; (TS19, RNA in situ) PMID:16602821; 1 more
- Mecp2: (TS22, RNA in situ) PMID:15780747; (TS22, RNA in situ) PMID:14681479; 10 more
- Olfm1: (TS19, RNA in situ) PMID:16602821; (TS20, RNA in situ) PMID:15927402; 4 more
- Rnf227: (TS23, RNA in situ) PMID:21267068
- Wnt3a: (TS22, RNA in situ) PMID:14681479; (TS28, RNA in situ) PMID:16602821; 6 more
- Rps29: (TS28, RT-PCR)
- Tnf: (TS28, RT-PCR)
- Adamts15: (TS28, knock-in reporter) PMID:24194600
- Rbms1: (TS23, RNA in situ) PMID:16602821; (TS28, RNA in situ) PMID:16602821; 2 more
- Acp1: (TS28, RNA in situ) PMID:16602821; (TS23, RNA in situ) PMID:16602821; 2 more
- Chrm1: (TS28, RNA in situ) PMID:16602821; (TS19, RNA in situ) PMID:16602821; 1 more
- Gtf2i: (TS21, RNA in situ) PMID:15618518
- Apc2: (TS28, RNA in situ) PMID:15018807
- Cckbr: (TS19, RNA in situ) PMID:16602821; (TS23, RNA in situ) PMID:16602821; 1 more
- Ext2: (TS23, RNA in situ) PMID:16602821; (TS19, RNA in situ) PMID:16602821; 2 more
- Acsl1: (TS22, RNA in situ) PMID:14681479
- Vps72: (TS28, RNA in situ) PMID:16602821; (TS19, RNA in situ) PMID:16602821; 3 more
- Dpp6: (TS18, RNA in situ) PMID:20817268; (TS20, RNA in situ) PMID:20817268; 1 more
- Arfgef3: (TS28, RNA in situ) PMID:16602821; (TS23, RNA in situ) PMID:16602821; 1 more
- E2f4: (TS22, RNA in situ) PMID:14681479; (TS19, RNA in situ) PMID:16602821; 2 more
- Snx30: (TS22, RNA in situ) PMID:14681479
- Rbm28: (TS27, RNA in situ) PMID:16033648
- Myf5: (TS17, RNA in situ) PMID:8575308; (TS17, RNA in situ) PMID:15618518; 4 more
- Fjx1: (TS19, RNA in situ) PMID:10072791; (TS28, knock-in reporter) PMID:24194600; 1 more
- Dlx5: (TS22, RNA in situ) PMID:14681479; (TS19, RNA in situ) PMID:16602821; 3 more
- Rps4x: (TS28, RT-PCR)
- Lzts1: (TS20, RNA in situ) PMID:21949185; (TS19, RNA in situ) PMID:21949185
- Hmga2: (TS17, RNA in situ) PMID:20059953; (TS19, RNA in situ) PMID:20059953
- Fastk (Fas-activated serine/threonine kinase): (TS28, knock-in reporter) PMID:24194600
- E4f1: (TS22, RNA in situ) PMID:14681479
- Pole4: (TS22, RNA in situ) PMID:14681479
- Hunk: (TS22, RNA in situ) PMID:12466854
- Cbfb: (TS17, RNA in situ) PMID:20059953; (TS28, RT-PCR) PMID:19121369; 1 more
- Tenm1 (teneurin transmembrane protein 1): (TS23, RNA in situ) PMID:12915301; (TS22, RNA in situ) PMID:14681479
- Slc35b4: (TS28, knock-in reporter) PMID:24194600; (TS22, RNA in situ) PMID:14681479
- Efnb3: (TS22, RNA in situ) PMID:14681479; (TS28, RNA in situ) PMID:16602821; 3 more
- Dpf3: (TS23, RNA in situ) PMID:16602821; (TS19, RNA in situ) PMID:16602821; 5 more
- Ybx3: (TS17, RNA in situ) PMID:20059953
- Prelp: (TS28, knock-in reporter) PMID:24194600
- Hadha: (TS22, RNA in situ) PMID:14681479
- Pcdh7: (TS27, RNA in situ) PMID:15905963
- Cxxc1: (TS28, RNA in situ) PMID:16602821; (TS19, RNA in situ) PMID:16602821; 3 more
- Tbr1: (TS28, knock-in reporter) PMID:24194600
- Eri3: (TS28, knock-in reporter) PMID:24194600
- Mupc: (TS22, RNA in situ) PMID:14681479
- Stag1: (TS22, RNA in situ) PMID:14681479
- Trp53bp2: (TS22, RNA in situ) PMID:14681479
- Pde1a: (TS22, RNA in situ) PMID:14681479
- Gpr17: (TS28, knock-in reporter) PMID:24194600
- Usp42: (TS20, RNA in situ) PMID:16904385; (TS17, RNA in situ) PMID:16904385
- Ppp4r1: (TS28, RNA in situ) PMID:16602821; (TS23, RNA in situ) PMID:16602821; 1 more
- Gabrg2: (TS23, RNA in situ) PMID:21267068; (TS23, RNA in situ) PMID:16602821; 2 more
- Npff: (TS28, knock-in reporter) PMID:24194600
- Flt4: (TS28, RNA in situ) PMID:16602821; (TS23, RNA in situ) PMID:16602821; 1 more
- Chga: (TS28, RT-PCR)
- Psen1: (TS28, RNA in situ) PMID:16602821; (TS19, RNA in situ) PMID:16602821; 3 more
- Mdk: (TS22, RNA in situ) PMID:14681479; (TS19, RNA in situ) PMID:16602821; 2 more
- Napb: (TS23, RNA in situ) PMID:21267068
- Six2: (TS27, RNA in situ) PMID:15618518; (TS22, RNA in situ) PMID:14681479
- Slc17a5: (TS23, immunohistochemistry) PMID:16023578; (TS28, immunohistochemistry) PMID:16023578; 1 more
- Zfyve19: (TS28, RNA in situ) PMID:16602821; (TS23, RNA in situ) PMID:16602821; 1 more
- Golga5: (TS28, knock-in reporter) PMID:24194600
- Cd99l2: (TS28, RNA in situ) PMID:12706889
- Smarcc1: (TS21, RNA in situ) PMID:15618518
- Trim27: (TS21, RNA in situ) PMID:15618518
- Ccl17: (TS23, RNA in situ) PMID:16602821; (TS19, RNA in situ) PMID:16602821; 1 more
- Atrx: (TS21, RNA in situ) PMID:7874112; (TS19, RNA in situ) PMID:7874112
- Mir9-3 (microRNA 9-3): (TS28, northern) PMID:15845075; (TS27, northern) PMID:15845075; 1 more
- Ankrd6 (ankyrin repeat domain 6): (TS28, RNA in situ) PMID:12203740
- Fkbp2: (TS28, RNA in situ) PMID:16602821; (TS19, RNA in situ) PMID:16602821; 1 more
- Mknk1: (TS22, RNA in situ) PMID:14681479
- Snhg1: (TS23, RNA in situ) PMID:16602821; (TS28, RNA in situ) PMID:16602821; 1 more
- Rfx4: (TS21, RNA in situ) PMID:15618518; (TS17, RNA in situ) PMID:15618518; 1 more
- Popdc1 (popeye domain cAMP effector 1): (TS28, knock-in reporter) PMID:24194600
- Dapk1: (TS19, RNA in situ) PMID:16602821; (TS28, RNA in situ) PMID:16602821; 1 more
- Clvs1: (TS28, knock-in reporter) PMID:24194600
- Mtr: (TS22, RNA in situ) PMID:14681479
- Snrnp70: (TS27, RNA in situ) PMID:16033648
- Noct: (TS23, RNA in situ) PMID:16602821; (TS19, RNA in situ) PMID:16602821; 1 more
- Slk: (TS20, immunohistochemistry) PMID:12480135
- Avp: (TS22, RNA in situ) PMID:14681479
- Mtmr3: (TS22, RNA in situ) PMID:14681479; (TS28, knock-in reporter) PMID:24194600
- Ppp1r1b: (TS26, immunohistochemistry) PMID:32561725; (TS23, RNA in situ) PMID:16602821; 2 more
- Pou3f1: (TS22, RNA in situ) PMID:14681479; (TS17, RNA in situ) PMID:15618518; 1 more
- Rapgef1: (TS28, knock-in reporter) PMID:24194600
- Kif3c: (TS28, knock-in reporter) PMID:24194600
- Csad: (TS27, RNA in situ) PMID:16033648
- Pfkl: (TS22, RNA in situ) PMID:17626619; (TS22, RNA in situ) PMID:14681479
- Sqle: (TS28, RT-PCR)
- Ago1: (TS19, RNA in situ) PMID:16036130
- Mrps18c: (TS28, knock-in reporter) PMID:24194600
- Paox: (TS28, RNA in situ) PMID:16602821; (TS19, RNA in situ) PMID:16602821; 1 more
- Foxn4: (TS18, RNA in situ) PMID:15618518; (TS17, RNA in situ) PMID:15618518; 5 more
- Rbck1: (TS19, RNA in situ) PMID:16602821; (TS23, RNA in situ) PMID:16602821; 1 more
- Ak3 (adenylate kinase 3): (TS22, RNA in situ) PMID:14681479
- Ercc4: (TS23, RNA in situ) PMID:16602821; (TS28, RNA in situ) PMID:16602821; 1 more
- Il17rd: (TS23, RNA in situ) PMID:11960706; (TS20, RNA in situ) PMID:11960706
- Nmb: (TS28, knock-in reporter) PMID:24194600
- Smarcb1: (TS21, RNA in situ) PMID:15618518
- Pnkd: (TS23, RNA in situ) PMID:16602821; (TS19, RNA in situ) PMID:16602821; 1 more
- Cdkn2a: (TS28, RNA in situ) PMID:16602821; (TS23, RNA in situ) PMID:16602821; 1 more
- Dll1: (TS17, RNA in situ) PMID:16766699; (TS17, RNA in situ) PMID:11118901; 7 more
- Cops7b: (TS23, RNA in situ) PMID:16602821; (TS28, RNA in situ) PMID:16602821; 1 more
- Arih2: (TS28, knock-in reporter) PMID:24194600
- Cadm2: (TS23, RNA in situ) PMID:21267068
- Dnajb5: (TS23, RNA in situ) PMID:21267068
- Stx16: (TS28, knock-in reporter) PMID:24194600
- Pabpc6 (poly(A) binding protein, cytoplasmic 6): (TS27, RNA in situ) PMID:16033648
- Cox8a (cytochrome c oxidase subunit 8A): (TS22, RNA in situ) PMID:14681479
- Fam217b: (TS28, knock-in reporter) PMID:24194600
- Nfia: (TS17, RNA in situ) PMID:15618518; (TS21, RNA in situ) PMID:15618518; 1 more
- Pacsin3: (TS19, RNA in situ) PMID:16602821; (TS28, RNA in situ) PMID:16602821; 1 more
- Mirg: (TS21, RNA in situ) PMID:22033866; (TS23, RNA in situ) PMID:22033866
- Malat1: (TS28, RNA in situ) PMID:16602821; (TS19, RNA in situ) PMID:16602821; 1 more
- Dgcr6: (TS28, RT-PCR) PMID:14614146; (TS19, RNA in situ) PMID:16602821; 2 more
- Abcb1a: (TS19, RNA in situ) PMID:16602821; (TS28, RNA in situ) PMID:16602821; 2 more
- Agpat1: (TS28, knock-in reporter) PMID:24194600

Structure: midbrain
Identifier: EMAPA:16974
Parent terms: part of brain
Child terms with annotated genes: midbrain floor plate (119); midbrain lateral wall (1414); mesencephalic vesicle (17); midbrain roof plate (1799); midbrain meninges (140); cerebral aqueduct (24); midbrain tegmentum (1555); periaqueductal grey (44); midbrain reticular formation (2); midbrain vascular element (9); substantia nigra (122); ventral tegmental area (54); cerebral peduncle (8); mesomere (46)
